# constricted vagina orifice

Organism: Mus musculus
Source: Mouse Genome Informatics, Mammalian Phenotype annotations of single-gene genotypes

shrunken, narrowed external median slit located inferior and posterior to the external urethral orifice in the female

Genes whose perturbation gives this phenotype (6):
- Kit (Kit proto-oncogene receptor tyrosine kinase): Kit<W-19H>/Kit<+>
- Kiss1r (KISS1 receptor): Kiss1r<tm1Coll>/Kiss1r<tm1Coll> PMID:14573733
- Lbr (lamin B receptor): Lbr<ic>/Lbr<ic>
- Gnrhr (gonadotropin releasing hormone receptor): Gnrhr<Gt(181A6)Cmhd>/Gnrhr<Gt(181A6)Cmhd> PMID:20068010
- Ovol1 (ovo like zinc finger 1): Ovol1<tm1Efu>/Ovol1<tm1Efu> PMID:9808631
- Lepr (leptin receptor): Lepr<db>/Lepr<db> PMID:378276; Lepr<db-2J>/Lepr<db-2J> PMID:378276

Identifier: MP:0001143
Synonyms: constricted vagina opening; constricted vaginal introitus; constricted vaginal opening
Parent terms: is a abnormal vagina orifice morphology
